# TG(18:3(9Z,12Z,15Z)/22:6(4Z,7Z,10Z,13Z,16Z,19Z)/18:4(6Z,9Z,12Z,15Z))

Organism: Homo sapiens
Source: Harmonizome dataset HMDB Metabolites of Enzymes
Set type: metabolite
Association: protein-metabolite associations by manual literature curation
Measurement: association by literature curation

Genes (34):
LIPA, SLC27A1, PNPLA3, PNLIPRP1, APOE, MOGAT3, CPT1B, CETP, P4HB, APOA1, LIPE, PNLIP, PLB1, MOGAT2, APOB, MTTP, APOA4, PNPLA4, MOGAT1, LIPC, CPT2, DGAT2, APOC3, LIPG, CES1,
LPL, DGAT1, MGLL, LIPF, APOA5, CEL, CPT1A, PNLIPRP2, CD36

Link: http://www.hmdb.ca/metabolites/HMDB55345
